Organism: Homo sapiens
Source: miEAA, NPInter precursor

microRNAs (2):
- hsa-mir-6807
- hsa-mir-24-1

microRNA set: RP1-59D14.6
